Factor: ZNF503 (zinc finger protein 503)
Species: Homo sapiens
Database: ChIP-Atlas target genes
Method: ChIP-seq peaks within 1 kb of the transcription start site, averaged over public experiments; at most 1,000 genes are listed

Genes ranked by mean peak score (1000):
NPAS4, XKR7, IQSEC3, MTRNR2L2, CELSR3, SLC45A4, MTRNR2L8, HTR5A, RAB37, GLRA1, CPLX2, OSBPL6, L1CAM, EPHA10, CHGB, SLC39A3, BARHL1, SCRT1, HSF4, PLEKHM3, HAL, PEX3, ADAT2, SRRM3, SAXO2,
EFL1, CX3CL1, NEURL2, CTSA, PRRT1B, HPCA, RHBDD1, IRS1, RANBP3, GDAP1L1, ABCC6, IRF9, RPL27, LRRC59, STX16, STAT3, RABGGTA, IPO4, MAPK8IP2, H4C12, ARSB, SNAP25, CDK5RAP1, LHFPL5, KATNA1,
NFKBIA, WDR74, MTF2, TBX3, CHRM4, PERCC1, BAIAP2, HES3, DSP, HPCAL1, CHRNB2, DAGLB, MOB4, GTF3C3, MED23, CRLS1, KRTAP3-1, RBM28, PRMT5, HAAO, PTPRN, MTIF2, CSTF1, AURKA, MRPL44,
RBMS1, RCL1, DBI, C2orf76, NHLRC1, CWC25, H4C3, DRG2, ANKRD36, KANSL3, HSPE1-MOB4, HSPE1, HSPD1, H4C11, CPPED1, NKD1, SLX9, DTD2, IFT38, AKAP1, TOB2, NSFL1C, APOB, KLF11, ETV4,
MFF, HNMT, NDUFAB1, CCN2, PET117, KAT14, TXNIP, WASHC2C, FGA, NR0B2, CCDC88A, ANK1, TRIP4, GCFC2, BHLHE40, PMS2, AIMP2, SLC24A1, INTS14, STAT1, POLDIP3, NDUFAF5, ESF1, TMEM230, CCDC92B,
SP5, GRB7, NME1-NME2, NME1, VGF, SNRPB, SLC12A5, COPS8, C12orf57, OGDHL, SF3B6, NTSR2, FAM228B, NPPB, TF, PKP4, AAR2, KCNK12, SCGN, LAMP1, UGT2B10, RPS7, MC1R, TIGD1, MIA2,
FUT5, EIF4E2, DDX1, CCNL1, DKK1, AARS2, NRL, LONP2, KDM3A, ABCC11, TACO1, DPY19L4, DCAF11, PSMF1, GINS1, FABP1, IDH3B, DNAJC11, CDC14B, RSPH3, SCAND1, SST, TMEM181, SURF6, STMN3,
MAPKAPK3, INTS12, GSTCD, CISH, PRKDC, MCM4, LEMD3, IL1RN, FANCL, SLC7A6OS, PRMT7, G6PC3, SRARP, ODC1, BDH1, GTF2H2C_2, KIF16B, IL15RA, POLR3E, NEK2, LRIG1, HEATR5A, C4B_2, C4B, TMEM242,
SNRPB2, UCKL1, PCID2, NFE2L2, CUL4A, STX18, SNX17, EIF2B4, CPVL, DCP1A, ZCCHC3, SIRT4, MRPL40, HIRA, TUBGCP3, TMEM101, FAM227B, DTWD1, TRIM44, LOC110384692, ENO1, C4A, RPL37, FMNL3, SEC14L1,
GTF2H2C, AHSG, SLC25A21, WDR24, RBM45, CDIP1, CRBN, SEZ6, RAB5IF, TBL3, LRP10, FRA10AC1, E2F6, COX16, CA5A, DNAJC6, DHDDS, PTPRS, SLC25A10, CCL20, ZNF76, VTN, SARM1, NOL7, SSBP1,
GRAMD1A, ZNF292, AGMAT, TATDN3, SLC7A6, NSL1, ZNF341, TCEA2, MRPL3, NDUFS7, MRPL58, PHF1, ZGPAT, ARFRP1, TINF2, TOP3B, TMA16, UNC50, RAD54L2, MRPL53, COA5, AURKAIP1, RNASET2, SCRT2, UBE2Q1,
GLT8D1, DYNLT2, ERMARD, ICAM1, MGST2, FASTKD1, EPM2A, RHOT2, MRPL38, SELENOP, GTF2H2, COPS7B, RPS20, AGT, NR1D1, NGEF, IKZF3, TBC1D13, ZNF721, PIGG, SMARCD2, MRPS23, ANKRD36C, ZBTB45, PRPF6,
MRPL21, IGHMBP2, H4C15, H4C14, C19orf53, TTI2, PCK1, MMP24, VWC2L, SPOP, POLR2J3, WTAP, TRIB1, TOMM22, SORT1, SOD2, RANBP2, AATF, TAB1, CBS, SLC35A3, VTA1, SSTR5, NMBR, ABCA3,
DHRS2, TBL1X, MTHFD1L, DHX8, NFAT5, METTL9, UTP14C, RPTOR, HEMK2, HES1, EIF2D, TBCD, PDE1C, SRSF6, RMND1, DCPH1, SULT1A4, SULT1A3, TEFM, HPN, NSUN5, RBL1, IST1, HECTD1, FGL1,
AP3S2, ZSCAN12, LTBR, MRPL39, TRIM74, TMEM186, STK25, PMM2, EFNA1, RPL23, NDRG2, PEDS1-UBE2V1, PEDS1, MYADM, AMOTL2, RTF2, THUMPD1, POLR1H, LRRC37A3, AHCY, RIF1, HM13, HDAC4, TFRC, PSMD3,
FAM177A1, EEF2K, DUS2, DDX28, RPL38, HNF1A, CCDC107, SMG8, AIFM2, RRN3, NOL10, DCAF10, TM9SF1, NCOA3, DRAP1, C11orf68, VRK2, TRAPPC6B, POLR2C, SCAMP5, H4C4, SCFD1, FANCD2, ETFB, CTDSP2,
ZNF165, SF3A3, FRG1, BNIP1, ARL6IP1, SGF29, SEZ6L2, PSMD9, HPD, ASPHD1, TMEM9, SPNS1, BRMS1L, BRF2, FAAH, DNAJC24, DCDC1, C4BPB, ADPRS, PLXNB1, LATS1, WDFY1, RFC1, SF3A2, PLEKHJ1,
EIF2B3, MAN2C1, BMS1, ZNF554, TOMM5, RPS6, TCIRG1, DEPP1, MPHOSPH6, H1-2, FUS, RNASEH1, H2BC17, H2AC17, ZNF23, VARS2, SNRPD1, ZNF783, NDUFAF1, HS3ST2, HIKESHI, TSN, PCNA, LRP2BP, EAPP,
ANKRD37, NUP153, ZFYVE27, WDR11, TAF8, SLX1B, SLX1A, HMGA1, COMMD2, BOLA2B, BOLA2-SMG1P6, BOLA2, ZC3H6, UBE2F, NUF2, NID1, COPS4, ZNF337, MRPS15, PIK3R3, PGC, RTTN, ATR, NGDN, LUC7L,
IFT56, EVI5, DHRS4L2, LOC112694756, GBE1, FOXJ3, BCL2L11, VPS16, SEPTIN9, PCED1A, HMGN4, GARS1, ANKS4B, SLX4IP, SLC44A1, RBBP5, PALB2, H1-4, DCTN5, ZBTB38, VPS29, SMIM8, RAD9B, PNN, LARS2,
HINT3, FAN1, COX7A2, EEIG1, ISOC1, F2, COPS7A, TRMT2A, RUSF1, RANBP1, MRPS18C, HELQ, DDX18, ATP7B, ALG11, RRP1B, NABP1, HSF2BP, RRM1, RPL29, RNF130, POLR3D, CALM1, RNF213, NRSN2,
MITD1, CUL7, WASHC2A, WDR36, NDUFA10, GPCPD1, ZNF184, TDP2, GNG4, AP5S1, ACOT13, ZNF425, ZNF398, TSFM, SERPINA1, SEC24A, MRPL16, ERLIN2, ATRN, PUS10, PEX13, MRPS31, KCTD5, ACY1, EIF1AD,
BANF1, XRN2, PUM2, MOGAT3, INTS5, GID8, DIDO1, CYP7A1, SNF8, R3HCC1, MRM3, GLOD4, DHRS4, APOA2, STK4, SOS1, MDP1, DMAP1, CDCA7, ZCCHC4, WDR70, TMEM14A, NBPF1, CUTA, COMMD1,
A2M, SLBP, IMPDH2, H4C2, EEF1AKMT4-ECE2, EEF1AKMT4, CALM2, ANKAR, ALG3, UCHL5, RO60, RIOK1, GINS3, CAGE1, THOC1, HSD17B11, FASTKD2, AJUBA, TTC31, CEP295, ADAP1, NOC3L, LGR5, YIPF2, TIMM29,
HBQ1, TANK, TSLIG3B, CITED2, RABL2B, ITFG2, CYB5R4, TMC7, SERPINB1, RPS6KB2, RBP4, TRAPPC12, SOWAHC, SEPTIN10, PPP1R3C, KDM1A, RPL10A, PIGF, PGBD5, EIF3G, CRIPT, TMEM41A, SH3D19, EFTUD2, DNAAF19,
TRMT61B, PTP4A1, NOP9, NOC4L, GDF15, FAM133B, DHRS1, DDX51, ANKRD40, LDAH, CFAP418, ABCF1, TUFM, SNAP47, SH2B1, PIM1, NSA2, NEU4, NCBP3, JMJD4, GFM2, ANAPC11, ALYREF, MAT2A, GORASP2,
CMTR2, BLOC1S5, ZNF501, RPS3A, G2E3, ASNSD1, ASDURF, NDUFA12, NBR1, MCAT, FOXQ1, PRDX1, POLD3, PITRM1, ITPK1, SUPT7L, SLC4A1AP, PFDN4, ESYT3, ZNF451, TOMM34, REX1BD, CBX1, SIRT1, SAR1B,
IL7, YARS1, VPS28, TMEM106B, SEC13, S100PBP, RWDD1, LONP1, JAML, CATSPERD, ZSCAN26, SEC23A, FLOT1, CTNNB1, CNPPD1, ZNF286A, TMX3, TCFL5, SULT2A1, SPATA2, SOX12, CCDC102B, UTP3, PNPO, MTHFD2L,
UQCC4, BUD13, ACSM1, TSEN15, SLC25A36, REXO4, EEF1AKMT2, BOLA3, SEMA4G, NME6, NECAP2, GOSR2, GEMIN7, ENOSF1, TOR1AIP1, RSAD1, USP14, SMIM26, MIS18BP1, MAPK1IP1L, H4C5, CCT4, C17orf75, RDH14, DHRS4L1,
SDHAF3, NUS1, DDX19A, ATXN1L, ZBTB35, SRI, ZNF219, SPHK1, HIRIP3, ATP5MC2, ZKSCAN2, SPAG4, RBSN, PARL, HDDC2, F7, EPB41L4B, API5, AMZ2, ZMPSTE24, VARS1, RFFL, PYURF, PIGY, MIXL1,
MARCHF4, HERC3, COG7, CCNC, POLE4, NOXA1, KIAA1586, KAT7, H3C2, AIP, WDR43, PLOD2, H3C3, UQCC6, ARL14EP, ABCB6, SNRPC, POLR3B, GOT2, ACSL3, ZNF473, VRK3, MFAP3, FAM114A2, EDEM2,
RPL31, PGS1, MNAT1, UTP11, STOML2, SLC25A51, MARCHF7, CYP20A1, C7orf25, ZNF846, VPS25, TAS1R1, PSMD8, NOP14, NOL9, NAA20, MDM4, GRK4, DDX46, WFDC3, TMEM18, PSMA1, LDHA, HEXA, SACK1D,
DNTTIP1, TUBB2A, THUMPD3, TGFBR3, PMPCB, EEA1, RMDN2, RUVBL1, PTDSS1, NUP107, MTERF3, LIN54, EEFSEC, CENPA, ALG10, RGPD8, RGPD6, RGPD5, AP1AR, ZNFX1, ZBTB40, NMNAT1, NDUFB7, LZIC, HDAC2,
CISD1, C1QBP, PMVK, NEDD8-MDP1, NEDD8, NDUFC2-KCTD14, NDUFC2, GMPR2, DRAM1, SMC3, EXOSC6, CCT8, ASXL1, WDR45B, VSNL1, PPA2, MARCHF8, C2CD5, ZSCAN30, TSPAN10, PTPRA, PSMA6, PPM1H, PCTP, NPLOC4,
NAGK, H3-3B, DOK4, ZNF706, YTHDF1, SUPT3H, PSMD6, LYZ, LRP6, DCLRE1C, CNTRL, C5, STT3B, SIRT6, NPDC1, COQ9, CIAPIN1, CCDC142, ATP5F1E, ANKRD24, USP4, TRPC4AP, SRSF11, SRP54, SLC30A6,
SLC25A13, SERPINE1, MRPL45, LRRC40, SRSF2, PHF3, NUCLEOLIN, MFSD11, VPS52, RPS18, RBBP6, PBK, OXA1L, DUS1L, DNMT3A, C3, ACTR5, RRP15, RPL22, PSME3, NXF1, NIP7, JUNB, COG8, CCZ1B,
ZNF84, TPRKB, SGTA, RBBP9, C15orf40, ADGRG3, ZNF335, PCK2, MSH5, EXOC2, DHX16, COIL, CCDC59, BFSP1, TCAF1, PARP2, VWA8, TCF12, GFM1, CD320, TRMU, TRIM27, TRIM25, DEF6, DCLRE1B,
AP4B1, USPL1, TSR1, SLC26A1, SGSM2, SAYSD1, MDC1, MAZ, HMGB1, GPN1, FGFBP3, FAM117B, COPS9, CCDC121, VCPKMT, TPD52L2, PDE8A, GDI2, DDX47, CRKL, CHMP4B, ARHGAP45, THTPA, PPP4R3B, GTF2H3,
EIF2B1, CGGBP1, C3orf38, AGK, USP42, SLC35A5, RTEL1, NDUFS3, KBTBD4, CLN5, CLK1, MTRFR, ATG3, SRA1, RPS15, RPL13, RMND5A, RAE1, FXN, ERCC5, EIF4A3, URGCP, UBE2D4, SAXO1, RRAGA,
PRR3, GNL1, SDR39U1, NUP54, APOM, TOX4, RAB2B, FAM149B1, EMC8, ECD, COX4I1, ZNF444, WSB1, MRNIP, MESP2, LTV1, SNRPE, NOB1, SLC71A1, HSP90AB1, HNRNPF, H4C8, GLG1, FKBP1A, EZH1
